# Trafficking of AMPA receptors

Organism: Homo sapiens
Source: Harmonizome dataset Reactome Pathways 2024
Set type: pathway
Association: protein-pathway associations from curated pathways
Measurement: association by literature curation

Genes (31):
AKAP5, AP2A1, AP2A2, AP2B1, AP2M1, AP2S1, CACNG2, CACNG3, CACNG4, CACNG8, CAMK2A, CAMK2B, CAMK2D, CAMK2G, DLG1, DLG4, EPB41L1, GRIA1, GRIA2, GRIA3, GRIA4, GRIP1, GRIP2, MDM2, MYO6,
NSF, PICK1, PRKCA, PRKCB, PRKCG, TSPAN7

Link: https://reactome.org/PathwayBrowser/#/R-HSA-399719
